Disease: Deficiency in anterior pituitary function-variable immunodeficiency syndrome
Species: Homo sapiens
Database: Orphanet rare diseases and associated genes
Description: A rare, genetic endocrine disease characterized by the association of common variable immunodeficiency, manifesting with hypogammaglobulinemia and recurrent or severe childhood-onset sinopulmonary infections, followed, possibly many years later, by symptomatic adrenocorticotropic hormone (ACTH) deficiency resulting from anterior pituitary hormone deficiency.
Identifier: ORPHA:293978
Parent terms: is a Disease associated with non-acquired combined pituitary hormone deficiency; is a Common variable immunodeficiency phenotype due to germinal monogenic mutation

Associated genes (1):
- NFKB2 (nuclear factor kappa B subunit 2): disease-causing germline mutation(s) (gain of function), PMID:25524009 PMID:24140114
